NEDD8 activating enzyme activity
Arabidopsis thaliana, Gene Ontology annotations

Catalysis of the initiation of the NEDD8 (RUB1) conjugation cascade.

Identifier: GO:0019781
Synonyms: RUB1 activating enzyme activity
Parent terms: is a ubiquitin-like modifier activating enzyme activity
Aspect: molecular function
Evidence codes: IBA biological aspect of ancestor; IDA direct assay; IEA electronic annotation

Genes annotated directly (3):
- ECR1 (E1 C-terminal related 1): enables, IDA PMID:9624055; IEA; IBA
- AXR1 (NAD(P)-binding Rossmann-fold superfamily protein): enables, IEA; IBA
- AXL (AXR1-like protein): enables, IEA; IBA
